Organism: Saccharomyces cerevisiae S288C
Source: Gene Ontology annotations
Aspect: biological process
Evidence codes: IBA biological aspect of ancestor; IDA direct assay; IEA electronic annotation; IGI genetic interaction; IMP mutant phenotype; RCA reviewed computational analysis

Genes annotated directly (3):
- PUT1 (proline dehydrogenase): involved in, IDA PMID:20450881; IMP PMID:387737; IEA; IBA; 1 more
- PUT2 (1-pyrroline-5-carboxylate dehydrogenase): involved in, IMP PMID:387737; IEA; IBA; RCA
- RPN11 (proteasome regulatory particle lid subunit RPN11): involved in, IGI with ARG2, ARG8 PMID:20550582

GO term: L-proline catabolic process
The chemical reactions and pathways resulting in the breakdown of L-proline.
Identifier: GO:0006562
Synonyms: proline breakdown; proline catabolism; proline degradation
Parent terms: is a L-proline metabolic process; is a amino acid catabolic process; is a proteinogenic amino acid catabolic process
